Organism: Canis lupus familiaris
Source: Gene Ontology annotations
Aspect: cellular component
Evidence codes: IBA biological aspect of ancestor; IEA electronic annotation

Genes annotated directly (7):
- A0A8I3RYS9: is active in, IBA
- AKAP3 (A-kinase anchoring protein 3): located in, IEA
- AKAP4 (A-kinase anchoring protein 4): is active in, IBA; IEA | located in, IEA
- CABYR (calcium binding tyrosine phosphorylation regulated): is active in, IBA | located in, IEA
- FSCB: is active in, IBA | located in, IEA
- PGK2 (phosphoglycerate kinase 2): located in, IEA
- SPA17 (sperm autoantigenic protein 17): is active in, IBA | located in, IEA

GO term: sperm fibrous sheath
A cytoskeletal structure surrounding the axoneme and outer dense fibers of the sperm flagellum. Consists of two longitudinal columns connected by closely arrayed semicircular ribs that assemble from distal to proximal throughout spermiogenesis. The fibrous sheath probably influences the degree of flexibility, plane of flagellar motion, and the shape of the flagellar beat.
Identifier: GO:0035686
Synonyms: flagellar fibrous sheath; flagellum fibrous sheath
Parent terms: is a cellular anatomical structure; part of sperm flagellum
